Organism: Homo sapiens
Source: miEAA, GO Annotations mature

microRNAs (1):
hsa-miR-19b-3p

microRNA set: positive regulation of DNA-binding transcription factor activity (GO:0051091)
